CALHM5 (Homo sapiens): relations recorded in MSigDB transcription factor motif sets

CALHM5 has its expression controlled by ATP12A; FOXD1; FOXJ2; FOXO4; GATA1; LEF1; PAX4; SOX9.